Organism: Homo sapiens
Source: DoRothEA, low-confidence levels D and E
Confidence scale: A (highest, curated) to E (lowest, predicted from motifs or co-expression)

Confidence E, positive mode of regulation (949):
DNAJB8, WASF3, DCT, ANAPC2, OXCT1, MAP2K5, KRTAP9-2, ALG9, PCDH11Y, NOC2L, RNF11, ZNF512B, THEM4, COMMD5, SCMH1, EVX1, SPMAP2, ZNF200, CIMIP6, KYAT1, MAGEA12, TMCO5A, ARHGEF9, ANKRD17, VASH1,
ZIC5, GNAI2, CLCNKB, SMIM10L2A, ASB1, KRTAP4-9, SLC29A2, SHF, CDC34, CIMIP4, CYLC2, SPACA7, PCDH11X, IST1, NWD2, OPTN, PLPPR1, FAM181A, NEUROD1, C1QTNF6, TEX10, BARHL1, TEDC2, AJAP1, SLC45A3,
TNC, KRT33A, S100A8, WDR59, LRRC4B, CHD5, PELI3, CYP21A2, FOXRED1, MAP3K10, SOX10, SRA1, KARS1, ACTL9, PARP10, KLK14, ADGRE2, NIT2, LRP3, BPIFA3, OTOS, CCDC3, ALX3, PDE8B, CTDSP1,
LRRC27, ANK1, TNIP1, CLDN2, CARHSP1, B4GALT6, BPIFA1, MYO18A, SSB, STK32A, EEF1D, DST, DDO, ZFAT, KCNQ1, THAP12, TTLL9, CX3CL1, ISX, TEX55, ZNRF4, CENPM, NKX2-2, ARHGAP6, ARHGEF10L,
CD8A, VWA5B2, LDB1, FASN, ZMIZ1, IGFBP7, ARNT2, MIF4GD, OBSCN, FOXA2, RDH13, LCE1D, ZFP36L2, GALNT5, ZNF655, RASD2, KLF15, DMRT1, THRA, NREP, FAAP20, MBL2, MMD2, LCN12, KRT75,
GRSF1, LCE3D, FAM47E-STBD1, CHRM3, GLUD1, C1R, ESPL1, PIEZO2, KICS2, MEGF10, DPEP1, MTSS1, GH2, SPZ1, RSPH6A, PCDH17, PPP1R17, COL18A1, S100A3, GNG13, GNG4, NOTUM, PRCD, PNKD, SETD7,
SOX18, FLAD1, IRAG1, NKX6-1, ADAP1, CARMIL3, LENEP, OVOL2, LIMS2, NPPA, APOB, BEX3, SPEM1, CLEC2A, TP73, FSHB, KRT73, GALNT9, CGB7, MYD88, ABCB9, DUSP15, KRTCAP2, BPIFC, C21orf58,
PAX2, HES6, ADGRA2, USH1C, STPG1, KRTAP1-1, HMX3, UGT3A2, PPP1R12C, SMARCAL1, WAC, KCNIP2, FAM237A, RASL11B, KRTAP9-3, LEPROT, MYOG, UHRF1, ESR2, STK32C, GRM4, ONECUT3, C16orf78, MAP3K15, RAET1L,
ZNF816-ZNF321P, ZDHHC9, NAA35, HTATSF1, GPR6, FBXL20, DGLUCY, NELL1, SLC15A3, ECE1, PPARG, DZIP3, SOAT2, TMEM45B, TRH, FMR1NB, NOL3, MLX, CACNA1G, KLF11, ANXA5, TTYH3, TMEM11, RORC, KNCN,
NPPB, SERPINA7, DMRTB1, SLC25A31, ENOSF1, TDRP, MLLT6, ESPNL, MTF2, ADAM30, KRABD5, GARIN3, APOL2, ACAD9, NEUROD6, ERBB2, AMY1B, STX12, HHAT, WDFY2, SNX14, C4orf50, SERPINC1, CYP11B2, SOHLH1,
STX1B, P2RX3, PGM2, LDLRAD4, MTERF4, PTPN6, HPS3, FAM13C, SHROOM2, NSD2, IRF4, SUPT5H, RGS7, INA, NEK6, HERC2, VSTM1, WDR81, CYBA, KCNC4, LST1, CALML3, ARID3A, CDK5RAP2, CACHD1,
ZNF646, VPS35L, POU3F4, CBR3, JAML, LRRN2, GARIN5B, PTP4A3, TMEM144, HTR2C, PRRC2B, NTSR2, HSD11B2, WDR1, FLNC, SPMIP9, EYA2, MMP2, CXADR, AQP12A, TTC9B, APAF1, ASB2, HOXA13, ASL,
TSPAN12, ARID5A, GLB1L2, INSM1, LCE6A, SPAG9, NHS, ZNHIT3, THY1, ZSWIM7, GUCA2B, PTCH2, PGK2, LGI4, NTSR1, LHX3, MT1F, UBTF, GNAL, PLAA, TMEM270, DEUP1, CCDC24, GNL3L, ZNF433,
AMER3, NBEA, ZNF668, NRARP, KRTAP9-7, TOB2, MRPS26, RIMKLA, ABHD17B, CHCT1, MED30, ALPI, SCX, COL2A1, RPTN, POTEC, AVP, TMEM101, CATSPER2, HTR5A, PNLIPRP3, KRTAP10-9, FAM50B, NGB, SLC6A2,
NDRG4, RNF215, CIMIP1, ZBED8L, CARD8, GGT6, TSNAXIP1, PLCZ1, TMEM235, PDCL2, MCF2L, CHD4, SERHL2, SEMG1, FOXN4, MS4A15, DNAJC5G, SIM1, SLC22A6, N4BP2L2, WHR1, TRAPPC10, PLCB3, PRR29, EBLN2,
DDI2, ZC4H2, KRTAP3-3, ZNF829, CBX4, HOXC13, GNB5, IL27, C1QTNF8, ASIC2, GRAMD2B, SEMA7A, DNAJB2, SDC3, FAM114A1, HPD, CERK, LY6G6C, ITIH5, TNFSF15, IL17RA, TTC21A, DCDC2, NKX1-2, KRT33B,
EPN2, DUSP2, MT4, GATA2, GALNS, NAA10, TC2N, TESK2, ZNF382, TLX1, DYNLL2, ABRAXAS2, PRODH2, NPEPL1, FGFRL1, LMTK3, FAM89A, PIM2, ATP7A, PHAF1, CARS2, GMEB2, DUSP4, GRHL1, ZNF839,
SPATA16, AGAP1, RENBP, PTK2B, DDI1, TBC1D22A, PRKAG2, KRTAP10-3, SPATA13, CRYBA2, TNP1, UBL4A, SLC33A2, ZPBP, DERL3, CCER1, IRF5, STARD3, CFHR5, HOXB3, CST9L, SPRR4, C6orf120, KIF26A, SFXN5,
GAS2, ZGPAT, R3HDM2, UNC5D, POTEB2, C9orf57, NHSL3, EDAR, HSD3B7, ACTR3C, GNL2, IFT74, SUV39H2, CENPO, CD59, VGF, KLF13, WNT3A, NFIC, SLC2A11, INPP5B, POLR2J3, DYSF, MS4A6E, ZNF705D,
ACAA1, NCOR2, CBFB, SLCO6A1, DNAI3, IQCF1, MMP15, SPAG4, NOS2, ATP12A, MUSTN1, FAM182B, CCK, SBK1, AIMP1, ENPP7, PKM, EN2, CTNNA2, ATP4B, NOX5, RAB26, ACADS, SYNGR4, JOSD1,
SAMD11, IL17RE, FOXN1, RFX3, AQP12B, UNC13D, RER1, STAM2, C2orf80, THPO, STATH, FAH, THAP1, ZNF81, TBC1D9, LIN7B, OVOL3, DHCR7, DDX3X, KRTAP9-1, SMR3B, EFNA3, RPE, PMEPA1, ZNF600,
KCNK2, STYXL1, ST6GALNAC2, HEMGN, MMP17, SLC32A1, RIT2, CHRM1, MICOS13, CSAG1, ZBED3, CEND1, OAF, GYG2, MYL7, C8orf88, ZC3H4, RTTN, NBPF20, ELOVL1, JAKMIP3, KRTAP10-7, FAM221A, EIF4G3, NAT8,
UGT3A1, ADRA2A, IFI27, KRT36, ALDH1L1, OR1J4, SETD2, ACTRT2, DNM1L, MPPED1, UGT2B10, NEDD1, SSNA1, CKM, SLC25A45, ETV4, KRT74, ZNF83, LRRC43, ISLR2, TLR9, PSMD6, PDHA2, PAPLN, NSMCE4A,
SHFL, RFPL3, POMGNT1, TBC1D21, MEMO1, ERVW-1, CRACDL, OLFM3, ZNF266, SRCIN1, SLC17A6, CREBBP, ERVMER34-1, SURF4, LMNTD1, KRT80, ITPK1, NYAP1, MOAP1, OLIG2, RASA4B, LRCOL1, POLR2J, KRTAP10-4, TBC1D1,
CACNG2, ACAP3, LCE1E, CIBAR2, TBCK, PLCH2, CCDC185, GRIK4, C9orf85, NFATC4, IL23A, TSSC4, LRRC8A, FAM47E, AHRR, TXNRD2, OAT, NEK7, RANBP10, ODF2, BNIP5, GDNF, CPN1, TRAPPC3L, FRMPD2,
ACTB, ZSWIM2, TMEM47, CHMP2A, KRTAP8-1, FOXN3, BANF2, TES, DOCK8, OSGIN1, CYREN, BAZ1A, DUSP9, ACSL1, ELMO1, ASCL5, AHDC1, PGLYRP2, ASCL2, PEF1, CDIP1, ATP6V0A4, FOXO3, OGFR, RPL18A,
SLC10A2, C7orf33, UNK, PKD1, PTH, SLC30A3, CSN3, SPRR2B, APOF, IGLL5, MSRB1, KLHDC4, GARIN6, ATP1A2, PA2G4, UNC93A, CAMK2D, ADAM2, SCGB1D2, CXCL14, TGIF2, KLHL30, TBL1XR1, TDRD7, TNKS,
KRTAP3-1, TMEM135, SLX1B, GSPT1, KRT82, PGGHG, DHRSX, PLEC, FSCB, NLGN3, ZFAND6, ID2, RALYL, NR3C1, BCO1, SEMA3F, CYP4A11, UMOD, TUBB3, PGLYRP4, SSBP4, DGKK, TYW5, GGTLC1, PUS3,
CT62, SHD, PROB1, MTSS2, KRTAP10-6, SAT2, CTXN3, MAD2L1BP, TRPV1, PCSK2, CEMIP2, CYB561, SYNGR3, FBXO41, LRRC10B, KIAA1217, ATXN3L, NBPF14, CRH, SUSD2, RAP2C, KRT38, NBPF10, UVRAG, BARHL2,
CCL24, HIRA, VGLL2, ARHGEF16, ATOH1, DEFB123, RGPD8, C1orf94, SIN3A, ABHD12B, FOXG1, JARID2, KCNIP4, TEPSIN, VARS1, CLPSL1, ETV5, PRAP1, CPEB2, NDNF, PMCH, GRIK3, SSH2, PFKFB3, GTSF1L,
ANKS1B, PPP1R2C, ZNF568, ADGRA1, MSMP, STK39, KRTAP9-4, CYLC1, SLC41A1, EEIG1, SLC16A1, UVSSA, PGAP3, GPLD1, WDR86, TRIM46, GTSE1, WDR90, LPIN1, KIF13B, MROH7, TMIGD1, FEZF2, DLL3, MESP1,
NFIA, SLITRK1, HLF, SPATA31D1, KRTAP4-12, DKK3, HCRT, STARD10, SLC4A8, LAMB1, MYOD1, FXYD7, ZHX1-C8orf76, UNCX, LCE1A, STAT5A, NBPF11, FAM120C, KRTAP4-7, ARHGEF12, LRRC8B, SPOCK3, COL7A1, CLN8, POLR2F,
B4GALNT3, KAT8, IGLL1, DNMT3L, PLPP2, SH3RF3, TSPEAR, SPATA20, CCDC82, SHBG, ECPAS, USP48, SEMA4B, AKT2, OTX2, NPHS1, SH3BP2, MROH1, SYT6, UNKL, SPACA3, ARFRP1, ZP2, GSE1, GABRG2,
EPHA5, FMC1-LUC7L2, IL19, YTHDF1, PGK1, RAB9A, BEX4, DEFB119, LEPR, CNPY1, ABL1, ZHX1, NEK8, KRTAP10-12, PRSS3, WDR27, RIPPLY2, ELOVL5, ARR3, NAV1, LYSET, MAPKBP1, ATP2A1, RPL10L, NACC1,
DEFA1B, PHF19, CSK, SLPI, OBSL1, IRF8, CTXN1, HTT, GP6, ZBED1, FAM216B, LCE2D, TLN1, DNAJC28, KLHL29, ARHGAP23, ZNF211, GK2, DMRTC2, DDX25, GRINA, ANKRD30A, FURIN, CCDC154, C11orf96,
GFI1, NOL4L, CST8, MYH8, TYRO3, LHX1, MAPK12, LCE2A, MS4A3, HOXD13, NCLN, NADK, TAGLN, SLCO1B1, KRTAP10-11, PF4V1, LRRC10, CERCAM, HAO1, TCIRG1, JRKL, SMAD7, SALL3, MRPL52, KRT34,
KRTAP4-8, TUBB1, VAV2, TMSB10, C1QL2, ABCC12, GABRA6, PLEKHG5, PTPN7, SIX6, TRAF4, KANK2, PLPPR5, ATP5ME, GLRA2, DLX4, SPACA1, ANKRD34B, WNT16, SBF1, GGT5, SPPL2C, LCE1F, ZBTB7C, TRIP6,
NABP1, TCEA2, MATK, RPLP0, KRTAP12-2, ZNF816, FOXJ1, BAMBI, SMPD3, GPR108, MRPL40, TLE5, TRIM71, PAQR5, ZNF468, NXPH1, S100A4, IQCF3, FMC1, ITSN1, NOLC1, SYNE4, HIF3A, SEMG2

Transcription factor: ZIC3 (Zic family zinc finger 3)
